Organism: Candida albicans SC5314
Source: Candida Genome Database phenotype annotations (part 1 of 2)

Genes whose perturbation gives this phenotype (206):
- DCK1: null, homozygous diploid, systematic mutation set, solid Spider medium, Morphology (M) score represents relative sizes of central and peripheral regions of colony PMID:20543849
- INP51: null, homozygous diploid, systematic mutation set, solid Spider medium, Morphology (M) score represents relative sizes of central and peripheral regions of colony PMID:20543849
- ZCF3: null, homozygous diploid, systematic mutation set, Spider medium at 30 deg C, increased colony wrinkling and reduced peripheral filamentation PMID:20041210
- UBI4: null, homozygous diploid, classical genetics, solid YPD medium, wrinkled, rough, asymmetrical colonies PMID:21269335
- MMS2: null, homozygous diploid, systematic mutation set, solid Spider medium, Morphology (M) score represents relative sizes of central and peripheral regions of colony PMID:20543849
- MED7: repressible, homozygous diploid, systematic mutation set, repressing conditions (YPD+100 ug/ml tetracycline or 20 ug/m, wrinkled colonies PMID:25375174
- GIN4: null, homozygous diploid, systematic mutation set, solid Spider medium, Morphology (M) score represents relative sizes of central and peripheral regions of colony PMID:20543849
- ZCF30: null, homozygous diploid, classical genetics, decreased colony wrinkling PMID:22073120
- CAALFM_C205770WA: null, homozygous diploid, classical genetics, increased colony wrinkling PMID:22073120
- IRE1: null, homozygous diploid, systematic mutation set, solid Spider medium, Morphology (M) score represents relative sizes of central and peripheral regions of colony PMID:20543849
- CPP1: null, homozygous diploid, systematic mutation set, solid Spider medium, Morphology (M) score represents relative sizes of central and peripheral regions of colony PMID:20543849
- STB5: null, homozygous diploid, classical genetics, increased colony wrinkling PMID:22073120
- SFL1: null, homozygous diploid, systematic mutation set, Spider medium at 30 deg C, increased colony wrinkling and reduced peripheral filamentation PMID:20041210
- PTC2: null, homozygous diploid, systematic mutation set, solid Spider medium, Morphology (M) score represents relative sizes of central and peripheral regions of colony PMID:20543849
- CSR1 (Csr1p): null, homozygous diploid, systematic mutation set, solid Spider medium, Morphology (M) score represents relative sizes of central and peripheral regions of colony PMID:20543849; null, homozygous diploid, systematic mutation set, Spider medium, strongly decreased colony wrinkling PMID:20041210
- CAALFM_C305110WA: null, homozygous diploid, systematic mutation set, 10% serum or Spider media at 37 deg C, colonies are smoother than wild type but mutant is able to form true hyphae under liquid inducing co PMID:20141603
- CAALFM_C103960CA: null, homozygous diploid, systematic mutation set, solid Spider medium, Morphology (M) score represents relative sizes of central and peripheral regions of colony PMID:20543849
- EHD3: null, homozygous diploid, systematic mutation set, solid Spider medium, Morphology (M) score represents relative sizes of central and peripheral regions of colony PMID:20543849
- CAT8 (DNA-binding transcription factor): null, homozygous diploid, classical genetics, increased colony wrinkling PMID:22073120
- HMS1: null, homozygous diploid, systematic mutation set, YEPD medium at 37 or 42 deg C, strongly decreased colony fuzziness and/or peripheral filamentation PMID:20041210; null, homozygous diploid, classical genetics, required for wrinkly colony morphology at elevated temperature PMID:22365851
- BUR2 (Bur2p): null, homozygous diploid, systematic mutation set, solid Spider medium, Morphology (M) score represents relative sizes of central and peripheral regions of colony PMID:20543849
- NPR2: null, homozygous diploid, systematic mutation set, solid Spider medium, Morphology (M) score represents relative sizes of central and peripheral regions of colony PMID:20543849
- SPF1: null, homozygous diploid, systematic mutation set, solid Spider medium, Morphology (M) score represents relative sizes of central and peripheral regions of colony PMID:20543849
- ZCF7: null, homozygous diploid, systematic mutation set, Spider medium at 37 deg C, strongly decreased colony wrinkling and enhanced peripheral filamentation PMID:20041210; null, homozygous diploid, classical genetics, decreased colony wrinkling PMID:22073120
- PCL1: null, homozygous diploid, classical genetics, required for wrinkly colony morphology at elevated temperature PMID:22365851
- WOR2: null, homozygous diploid, systematic mutation set, solid Spider medium, Morphology (M) score represents relative sizes of central and peripheral regions of colony PMID:20543849; null, homozygous diploid, systematic mutation set, YEPD medium at 42 deg C, strongly increased colony fuzziness and/or peripheral filamentation PMID:20041210
- ARO80: null, homozygous diploid, systematic mutation set, solid Spider medium, Morphology (M) score represents relative sizes of central and peripheral regions of colony PMID:20543849
- CZF1: null, homozygous diploid, classical genetics, increased colony wrinkling PMID:22073120
- RIM101: null, homozygous diploid, systematic mutation set, solid Spider medium, Morphology (M) score represents relative sizes of central and peripheral regions of colony PMID:20543849; null, homozygous diploid, systematic mutation set, Spider medium, colonies are wrinkled but are flatter than wild-type colonies PMID:20041210
- TUS1: null, homozygous diploid, systematic mutation set, solid Spider medium, Morphology (M) score represents relative sizes of central and peripheral regions of colony PMID:20543849
- CAALFM_C205640WA: null, homozygous diploid, systematic mutation set, solid Spider medium, Morphology (M) score represents relative sizes of central and peripheral regions of colony PMID:20543849; null, homozygous diploid, systematic mutation set, Spider medium at 30 deg C, enhanced peripheral invasion PMID:20041210
- TOM1: null, homozygous diploid, systematic mutation set, solid Spider medium, Morphology (M) score represents relative sizes of central and peripheral regions of colony PMID:20543849
- BCR1: null, homozygous diploid, systematic mutation set, solid Spider medium, Morphology (M) score represents relative sizes of central and peripheral regions of colony PMID:20543849; null, homozygous diploid, systematic mutation set, Spider medium, slightly reduced colony wrinkling and enhanced peripheral filamentation PMID:20041210; null, homozygous diploid, classical genetics, solid Spider medium PMID:19779551
- PPZ1: null, homozygous diploid, systematic mutation set, solid Spider medium, Morphology (M) score represents relative sizes of central and peripheral regions of colony PMID:20543849
- ARP2: null, homozygous diploid, systematic mutation set, 10% serum or Spider media at 37 deg C, colonies are smooth PMID:20141603
- ENG1: null, homozygous diploid, systematic mutation set, solid Spider medium, Morphology (M) score represents relative sizes of central and peripheral regions of colony PMID:20543849
- HSL1: null, homozygous diploid, systematic mutation set, solid Spider medium, Morphology (M) score represents relative sizes of central and peripheral regions of colony PMID:20543849
- MRR2: null, homozygous diploid, systematic mutation set, solid Spider medium, Morphology (M) score represents relative sizes of central and peripheral regions of colony PMID:20543849
- HOS2: null, homozygous diploid, classical genetics, MTL a/a opaque cells, Lee's agar plates, wrinkled colonies composed of mostly pseudohyphal structures PMID:20485517
- CUP9: null, homozygous diploid, systematic mutation set, Spider medium at 30 deg C, enhanced peripheral invasion PMID:20041210
- ZCF11: null, homozygous diploid, classical genetics, solid Spider medium PMID:19779551
- ARF3: null, homozygous diploid, systematic mutation set, solid Spider medium, Morphology (M) score represents relative sizes of central and peripheral regions of colony PMID:20543849
- CAALFM_C300570CA: null, homozygous diploid, systematic mutation set, solid Spider medium, Morphology (M) score represents relative sizes of central and peripheral regions of colony PMID:20543849; null, homozygous diploid, classical genetics, solid Spider medium PMID:19779551
- PHR1: null, homozygous diploid, systematic mutation set, solid Spider medium, Morphology (M) score represents relative sizes of central and peripheral regions of colony PMID:20543849
- ZCF13: null, homozygous diploid, classical genetics, increased colony wrinkling PMID:22073120
- YPT7: null, homozygous diploid, systematic mutation set, solid Spider medium, Morphology (M) score represents relative sizes of central and peripheral regions of colony PMID:20543849
- ARG83: null, homozygous diploid, systematic mutation set, Lee's medium pH 6.8 at 37 deg C, strongly decreased colony fuzziness and/or peripheral filamentation PMID:20041210
- CPH2: null, homozygous diploid, systematic mutation set, Spider medium at 30 deg C, reduced peripheral filamentation PMID:20041210; null, homozygous diploid, systematic mutation set, solid Spider medium, Morphology (M) score represents relative sizes of central and peripheral regions of colony PMID:20543849
- YHB5: null, homozygous diploid, systematic mutation set, solid Spider medium, Morphology (M) score represents relative sizes of central and peripheral regions of colony PMID:20543849
- SPT8: null, homozygous diploid, systematic mutation set, solid Spider medium, Morphology (M) score represents relative sizes of central and peripheral regions of colony PMID:20543849
- HIR3: null, homozygous diploid, systematic mutation set, 10% serum or Spider media at 37 deg C, colonies are smoother than wild type but mutant is able to form true hyphae under liquid inducing co PMID:20141603
- APL1: null, homozygous diploid, systematic mutation set, 10% serum or Spider media at 37 deg C, colonies are smoother than wild type but mutant is able to form true hyphae under liquid inducing co PMID:20141603
- CAALFM_C104090CA: null, homozygous diploid, systematic mutation set, solid Spider medium, Morphology (M) score represents relative sizes of central and peripheral regions of colony PMID:20543849
- SSU81: null, homozygous diploid, systematic mutation set, solid Spider medium, Morphology (M) score represents relative sizes of central and peripheral regions of colony PMID:20543849
- CTA4: null, homozygous diploid, classical genetics, decreased colony wrinkling PMID:22073120
- PTP3: null, homozygous diploid, systematic mutation set, solid Spider medium, Morphology (M) score represents relative sizes of central and peripheral regions of colony PMID:20543849
- PEP12: null, homozygous diploid, systematic mutation set, solid Spider medium, Morphology (M) score represents relative sizes of central and peripheral regions of colony PMID:20543849
- SSK2: null, homozygous diploid, systematic mutation set, solid Spider medium, Morphology (M) score represents relative sizes of central and peripheral regions of colony PMID:20543849
- AAF1: null, homozygous diploid, systematic mutation set, Spider medium, slightly reduced colony wrinkling and enhanced peripheral filamentation PMID:20041210; null, homozygous diploid, systematic mutation set, solid Spider medium, Morphology (M) score represents relative sizes of central and peripheral regions of colony PMID:20543849
- PTC7: null, homozygous diploid, systematic mutation set, solid Spider medium, Morphology (M) score represents relative sizes of central and peripheral regions of colony PMID:20543849
- HOG1: null, homozygous diploid, systematic mutation set, solid Spider medium, Morphology (M) score represents relative sizes of central and peripheral regions of colony PMID:20543849
- ZCF5: null, homozygous diploid, classical genetics, decreased colony wrinkling PMID:22073120
- CAALFM_C400610WA: null, homozygous diploid, systematic mutation set, solid Spider medium, Morphology (M) score represents relative sizes of central and peripheral regions of colony PMID:20543849
- CCC1: null, homozygous diploid, classical genetics, solid Spider medium PMID:19779551
- SHA3: null, heterozygous diploid, classical genetics, Spider growth medium with mannitol, less wrinkled colonies PMID:24603354
- SSN3: null, homozygous diploid, systematic mutation set, solid Spider medium, Morphology (M) score represents relative sizes of central and peripheral regions of colony PMID:20543849
- PTC1: null, homozygous diploid, systematic mutation set, solid Spider medium, Morphology (M) score represents relative sizes of central and peripheral regions of colony PMID:20543849
- RFG1: null, homozygous diploid, systematic mutation set, solid Spider medium, Morphology (M) score represents relative sizes of central and peripheral regions of colony PMID:20543849
- MOB2: null, homozygous diploid, classical genetics, solid Spider medium PMID:19779551
- PEX8: null, homozygous diploid, systematic mutation set, solid Spider medium, Morphology (M) score represents relative sizes of central and peripheral regions of colony PMID:20543849
- CAALFM_C114170WA: null, homozygous diploid, systematic mutation set, solid Spider medium, Morphology (M) score represents relative sizes of central and peripheral regions of colony PMID:20543849
- POL32: null, homozygous diploid, classical genetics, reduced wrinkling after prolonged incubation in filament-inducing conditions PMID:36601868
- CDC39: null, homozygous diploid, systematic mutation set, 10% serum or Spider media at 37 deg C, colonies are smooth PMID:20141603
- KIC1: null, homozygous diploid, systematic mutation set, solid Spider medium, Morphology (M) score represents relative sizes of central and peripheral regions of colony PMID:20543849
- CBK1: null, homozygous diploid, classical genetics, RPMI medium at 30 deg PMID:36416414
- ASH1: null, homozygous diploid, classical genetics, solid Spider medium PMID:19779551
- PTP1 (tyrosine protein phosphatase): null, homozygous diploid, systematic mutation set, solid Spider medium, Morphology (M) score represents relative sizes of central and peripheral regions of colony PMID:20543849
- RTT109: null, homozygous diploid, classical genetics, wrinkled colonies PMID:20080646
- ACE2: null, homozygous diploid, systematic mutation set, solid Spider medium, Morphology (M) score represents relative sizes of central and peripheral regions of colony PMID:20543849
- COX4: null, homozygous diploid, systematic mutation set, solid Spider medium, Morphology (M) score represents relative sizes of central and peripheral regions of colony PMID:20543849
- CAALFM_C604340WA: null, homozygous diploid, systematic mutation set, solid Spider medium, Morphology (M) score represents relative sizes of central and peripheral regions of colony PMID:20543849
- CLA4: null, homozygous diploid, systematic mutation set, solid Spider medium, Morphology (M) score represents relative sizes of central and peripheral regions of colony PMID:20543849
- CMP1: null, homozygous diploid, classical genetics, solid YEPD medium, wrinkled colonies PMID:12753189
- CIP1: null, homozygous diploid, systematic mutation set, solid Spider medium, Morphology (M) score represents relative sizes of central and peripheral regions of colony PMID:20543849
- HSP60: reduction of function, heterozygous diploid, classical genetics, wrinkled colony morphology PMID:21209325
- FAD2: null, homozygous diploid, systematic mutation set, solid Spider medium, Morphology (M) score represents relative sizes of central and peripheral regions of colony PMID:20543849
- KIP2 (Kip2p): null, homozygous diploid, systematic mutation set, solid Spider medium, Morphology (M) score represents relative sizes of central and peripheral regions of colony PMID:20543849
- PHO15: null, homozygous diploid, systematic mutation set, solid Spider medium, Morphology (M) score represents relative sizes of central and peripheral regions of colony PMID:20543849
- PBS2: null, homozygous diploid, systematic mutation set, solid Spider medium, Morphology (M) score represents relative sizes of central and peripheral regions of colony PMID:20543849
- ARL1: null, homozygous diploid, systematic mutation set, solid Spider medium, Morphology (M) score represents relative sizes of central and peripheral regions of colony PMID:20543849
- CAALFM_C109790CA: null, homozygous diploid, systematic mutation set, solid Spider medium, Morphology (M) score represents relative sizes of central and peripheral regions of colony PMID:20543849
- CAALFM_CR03430WA: null, homozygous diploid, systematic mutation set, solid Spider medium, Morphology (M) score represents relative sizes of central and peripheral regions of colony PMID:20543849
- CTA9: null, homozygous diploid, classical genetics, solid Spider medium PMID:19779551; null, homozygous diploid, systematic mutation set, solid Spider medium, Morphology (M) score represents relative sizes of central and peripheral regions of colony PMID:20543849
- CAALFM_C205560WA: null, homozygous diploid, systematic mutation set, 10% serum or Spider media at 37 deg C, colonies are smoother than wild type but mutant is able to form true hyphae under liquid inducing co PMID:20141603
- CTR2: null, homozygous diploid, systematic mutation set, solid Spider medium, Morphology (M) score represents relative sizes of central and peripheral regions of colony PMID:20543849
- SET3: null, homozygous diploid, classical genetics, MTL a/a opaque cells, Lee's agar plates, wrinkled colonies composed of mostly pseudohyphal structures PMID:20485517; null, homozygous diploid, systematic mutation set, solid Spider medium, Morphology (M) score represents relative sizes of central and peripheral regions of colony PMID:20543849
- CAALFM_C104800CA: null, homozygous diploid, systematic mutation set, solid Spider medium, Morphology (M) score represents relative sizes of central and peripheral regions of colony PMID:20543849
- CAALFM_C103870CA: null, homozygous diploid, systematic mutation set, solid Spider medium, Morphology (M) score represents relative sizes of central and peripheral regions of colony PMID:20543849
- RIM9: null, homozygous diploid, systematic mutation set, solid Spider medium, Morphology (M) score represents relative sizes of central and peripheral regions of colony PMID:20543849
- AHR1: null, homozygous diploid, systematic mutation set, solid Spider medium, Morphology (M) score represents relative sizes of central and peripheral regions of colony PMID:20543849; null, homozygous diploid, systematic mutation set, Spider medium at 30 deg C, enhanced colony wrinkling PMID:20041210; null, homozygous diploid, classical genetics, increased colony wrinkling PMID:22073120
- RIM13: null, homozygous diploid, systematic mutation set, solid Spider medium, Morphology (M) score represents relative sizes of central and peripheral regions of colony PMID:20543849

Phenotype: colony appearance: abnormal
The appearance of colonies of cells growing on a solid substrate.
